GO term: 5'-(N(7)-methylguanosine 5'-triphospho)-[mRNA] hydrolase activity
Species: Macaca mulatta
Database: Gene Ontology annotations
Description: Catalysis of the reaction: a 5'-end (N7-methyl 5'-triphosphoguanosine)-ribonucleoside in mRNA + H2O = a 5'-end phospho-ribonucleoside in mRNA + N7-methyl-GDP + H+.
Identifier: GO:0140933
Synonyms: m(7)GpppN-mRNA hydrolase activity
Parent terms: is a pyrophosphatase activity
Aspect: molecular function
Evidence codes: IBA biological aspect of ancestor; IEA electronic annotation

Genes annotated directly (4):
- DCP1A (decapping mRNA 1A): enables, IEA
- DCP1B (decapping mRNA 1B): enables, IEA
- DCP2 (decapping mRNA 2): enables, IEA; IBA
- NUDT16 (nudix hydrolase 16): enables, IEA
